Disease: dystonia 5
Species: Homo sapiens
Database: GenCC gene-disease validity submissions
Identifier: MONDO:0007495

Genes (1):
- GCH1 (GTP cyclohydrolase 1): definitive (autosomal dominant, Ambry Genetics); strong (autosomal dominant, Genomics England PanelApp); strong (autosomal recessive, Genomics England PanelApp); strong (autosomal dominant, Labcorp Genetics (formerly Invitae)) PMID:11113234 PMID:11956954; 2 more
